RPA1
Homo sapiens, Harmonizome dataset Pathway Commons Protein-Protein Interactions

replication protein A1, 70kDa.  (NCBI Entrez Gene Database, 6117)

Link: http://www.ncbi.nlm.nih.gov/gene/6117
Set type: interacting protein
Association: protein-protein associations from low-throughput or high-throughput protein-protein interaction data
Measurement: association by data aggregation

Genes (1411):
EXOSC4 CLIC1 U2AF1 TOMM34 TCEA2 HUS1 EPS15L1 CHAF1A UBE2L3 MPO QKI SRSF7 EXOSC2 CALR MAP3K14 MACROD1 XRCC5 APOBEC3C RAD21 MYO1E WEE1 PI4KA RANGAP1 RPL32 DRAP1
PAICS RAD50 BID RPL12 TSLIG2 RAB14 HNRNPA0 GNAI3 CENPF RPL13 SCAP UBC UPF1 ATP5F1A NOP10 PHF5A PSMD13 KRT8 ANKHD1 ZNF346 SEC24C ARF5 HSPA7 HNRNPR IDI1
PICALM POLR3B EIF4A1 YTHDF2 HDLBP SRI CGGBP1 HDGF LYPLA1 DDOST MACF1 KLF16 DIMT1 RPL4 TPM4 ARPC2 CNBP DDX21 COPE RFC2 EXOSC3 XAB2 EIF3I PDLIM5 MGME1
PPME1 U2SURP COASY KHSRP CCT4 MCM3 CHD1L ITGA4 TOP3A MYO1B MYH9 DNTTIP1 EIF4H FGFBP1 CTSH ACTA2 PSMD2 FOXO3 DNMT1 LMAN2 SNRPA1 USP7 ACAT1 LIMCH1 RPA2
H1-10 IARS1 MRPS34 PCBP3 TIPIN HSPA1B EXOSC6 BYSL RBM42 RAB1A MUTYH RPL36A PRPF19 PSMD9 SAR1A PSMC5 POLR2H SSRP1 DBN1 RPS5 REPIN1 POLR3C IMMT MRPL16 PSIP1
TUBB6 CMSS1 POLR2E SEC31A DHX36 POLR2C RAB5C IGHG1 GALE ITSN2 PFN1 SMARCAL1 PRDX2 RPS6KA5 NAT10 FEN1 HSF1 POLE2 HNF1A H3-4 ANP32B ARRB1 WDR5 SLC3A2 RAB6B
SUPT5H ARHGEF6 METTL17 FANCE TECPR1 ATP5F1B AKTIP IST1 PRPF8 DDX47 RPL10A HELB FASN DDB2 CENPA CAPNS1 ATP6V0D1 PRPF40A RNASE3 GNL3 RPL22 INTS14 POLRMT DHX9 LONP1
ANKFY1 TRA2A PSMG1 MPP1 SNRNP200 FTSJ3 PPP1R10 CPSF7 TBK1 YWHAH MAP3K1 C1QBP CHD1 GART YBX1 TUBB3 RTRAF UBA5 GTF2B SDHA NECAP2 ASF1B PABPC4 POLL LDHA
EDC4 GSTO1 APRT ARPC3 FSCN1 SMCHD1 HSPD1 RPS4Y2 SF3B2 PSMB5 AFDN EPN1 EPRS1 EIF3C BUB3 CHD4 ATP5ME XPA C19orf53 MRPS6 MAPK1 COMT STAT1 HBE1 RPS19
RFC3 GANAB PSMC3IP HSBP1 ARHGAP21 PRRC2C SET TRIM28 FOXK1 PRRC2A ATIC KCNAB2 PFKP EHHADH MYO1F RSL1D1 RPL30 SYCP2 SRPK1 TIAL1 CLNS1A ATRIP ATP5F1D CORO1B VIM
EXOSC7 SEC22B TK1 ACTB INTS15 MYL4 DDX50 GEMIN5 ILF2 TARDBP SF3A2 DHX15 POLR2A HNRNPD GNB5 BMS1 PPP2CA DSP EXOSC5 RAP2B RPS24 H2AX YWHAE HDAC2 RAD52
TMOD3 KRT10 NCBP1 MGMT SRSF2 TPM2 H2BC12L ANXA1 EEF1A1 RPS4X SMC1A XRN1 IGF2BP2 RPL19 RBM10 VCP SPI1 RBM12 SRSF3 SYMPK PHB1 AP2S1 RAP1B ANKRD17 HSDL2
POLE ACACA DDX56 PRPF3 SOX15 STK38 PDCD6 RBM3 MAPRE1 NOP2 PCBP2 AGFG1 ETFA COBL S100A9 YTHDF1 UBA52 LRP11 MON1B RPS25 ASF1A CCDC86 AK2 CSN2 RAB13
DDX5 PAXIP1 RPL7 CDK4 PIK3C2A EIF2AK4 PTPN11 KIF2C MTHFD1 RANBP1 TRA2B BRCA2 TDP1 CCNA1 HNRNPK DDX6 G6PD RB1CC1 RPL7A FANCC GFAP NFAT5 ALDH1B1 HSPA6 EIF4B
HNRNPDL RPN1 QARS RPS2 CTCF NUDT21 AP2A2 MYH11 RPL29 POLR1A DDX18 VPS35 SF3B3 XPO1 GEMIN4 PSMB1 RPS7 DNAJC9 HSPE1 RPS11 CSNK2A1 NUMA1 SUPT16H CUL1 RAD51
NUCLEOLIN SEPTIN2 PARP9 SH3KBP1 ATP5F1C GTF2H3 RFC1 RPS27 CLINT1 ANXA2 CHUK BLVRB EIF4E TUBB4B PECR CAPN1 PDCD5 CDK7 TUBA3C WDR33 VCL TFAM APOE MCPH1 HNRNPLL
MSN ARPC4 MFAP2 G3BP2 TOPBP1 ETF1 EXO5 RAN U2AF2 LSM2 DBR1 RPL27A AIMP2 HJURP HSPA8 EIF4G1 SRRM2 RALY LSM12 H2BC11 RRP1B RPS17 POLR3F PDE4D DHX30
SLC25A1 CCT3 LYPLA2 MAP4 AARS1 RPSA RPL23A LRRC59 KIDINS220 RPUSD3 RNMT MSH3 HSPA9 ARG1 MAP3K7 NBN YES1 ZC2HC1A CBR1 USP39 STRAP ARF6 LUC7L2 PRIM2 CCT6A
GRWD1 LSM14B LRBA STAU1 TTC9C CMAS IGF2R ADAR PUS1 HEATR1 YARS1 CDK3 TYMS SERBP1 SART3 DUS3L GALK1 FANCL EIF3G CHMP2A NSUN2 HTATSF1 NUP214 ECPAS RAB6A
PTRH1 AP2A1 IPO5 PAIP1 ORC2 FKBP4 CELF2 SH3GL1 S100A7 NEURL4 PRDX6 PRIM1 RAI14 MIF SF3A3 HBZ KRT9 CTTN POLG2 MRPS23 USP10 CENPV TSR1 EIF3F PPP1R12A
AICDA ILF3 RPL23 SUB1 COLGALT1 IGF2BP1 HIP1 NOP9 ACTR3 POLR1C SYK GLRX3 BBX TUBA1C PHKA2 MYOCD MRPL19 TUBB2A SAG RBBP4 PTPN23 MRPS9 FKBP15 ARCN1 GSN
PUF60 CDH1 UBE2N RACK1 VAMP8 POU2F1 HNRNPAB PSMG2 THOC6 SYNE1 PPIA CCAR1 PSME3 ATM CCDC59 SMAP2 CTSD MYL6 RPLP1 CORO1C YWHAB ATG16L1 CAP1 ALPP FANCG
CWF19L1 PGAM5 SCRIB EFTUD2 HSPA1L RBM28 RPS8 GAPDH LASP1 NACA HNRNPH3 CHTF18 TAB1 FUS SND1 MYO1C UBB CALM1 HMGA2 EIF3D CAMSAP3 ARL2 NRF1 BRIP1 SMARCA4
FYCO1 DCXR SMARCA5 DAB2 EIF5B CAPZB RCC2 MYH4 DDB1 PABPN1 RPS16 RAB7A MOB1A PES1 LSM14A RAB10 HSPA5 MRPL43 TBC1D15 KRT2 CSNK2B H1-0 H2AC21 MSH2 TFRC
FLNA NTHL1 RPS3 KIF2A ILK SPRTN STOM TNPO1 AARSD1 RECQL SRSF4 WASHC4 ERGIC1 H2AC1 CHCHD3 GTF3C2 DMC1 PAK5 BAG6 CTNNA1 TSLIG3A RPL13A PFDN2 SCYL2 TTLL12
CAPRIN1 SEH1L ALDOA RPL24 DARS1 ERH CCT2 CSE1L NUSAP1 EIF4A3 RFC4 NUP155 EPB41L2 LIN28A HBG2 TPR DNM2 SPTBN1 HIP1R DGKZ RPS21 RBM4 CALD1 SF3A1 PRKDC
ACSM3 HSPG2 ATG13 NUP205 CPNE1 TEX15 POLA2 BRCA1 HNRNPM RPS20 ERCC6 TTN WDR82 POLR3E C8orf33 PSMD4 PRMT5 PIN1 AARD INTS13 PSMB3 GDI2 RPL5 TIMM13 KHDRBS1
UNG XRCC2 POLD4 INTS1 KARS1 CAV1 PIK3R2 RPS14 FBH1 YWHAQ RPL37 RPL26 MED4 PPM1A FYTTD1 RPLP0 SMC2 DIDO1 PNKP GOLGA7 SLC25A3 ERI1 CDK5 NHP2 SLIRP
POLR1D MSH4 SRPK2 BROX RPL35A CHMP4B MPG IMPDH2 ALDH18A1 BCLAF1 PSMA2 TUFM RFWD3 STMN1 BAG2 RAD9A MYH2 TMPO EEF2 BRIX1 RPS28 RPL31 PKP3 PDHB ITGA5
RPL28 HNRNPA2B1 SNRNP70 XPO5 GPATCH4 YWHAZ PPIH SATB1 SNRPD2 MARCKS ANXA7 RAB35 EWSR1 BZW2 PDCD6IP BLM AP2M1 PRKCB SOX9 PPT1 EIF3K TERF2 UCK2 SFPQ ESD
DTX3L GTF2I TRMT61A H2BC12 RSU1 POLA1 FARP1 ATP5PO MEMO1 ADCY5 OLA1 LMNA PTBP1 RPL36 TUBA4A ZW10 ACO2 TOP1 INTS6 SRSF6 CCT8 GTPBP4 SSBP1 UBE2M HSP90AB1
DDX54 TCEANC2 RPS26 GTPBP1 SEC24B MCM7 PSMA5 RPS29 ATRX UTP18 SRP9 DDX3Y IQGAP1 IQCH RAVER1 HNRNPH2 HNRNPL NIPBL RPS6 RTN4 RBM25 NOP16 ALKBH2 TCP1 TPM3
CCNH RAB2A SNU13 PAN2 VAPA ABCF1 EXOSC10 HNRNPCL1 PDAP1 RPRD1B POLDIP3 CD2AP PSMB2 LIN28B SEC61B HMGB1 CCT7 ESYT2 EPB41L5 ELF1 PRPF4 FLNC BSN HADHA TARS1
PA2G4 WDHD1 POLK SNX3 VDAC1 THOC2 NQO1 MIDEAS RPL26L1 LAMA5 STRBP RTCA TOP2B RPS15A DDX3X TRIM25 SF3B1 CBX3 RAD23B RPL10 CHERP PDCD10 MSI2 SLC25A5 NUP210
KRT1 CFL1 MRPS28 MYH10 TOP2A SFN MLH1 FANCB CPSF1 ACOT13 ABCE1 DRG1 NDUFA2 PDIA6 TMEM33 RAD1 ASNS WASHC5 HSCB ACTR2 RPLP2 CLTB GP1BB WRN SRSF5
KANK2 CLTC GDF15 SDCBP PRPS2 CSNK1A1L TGM2 RBM23 KRT18 PYCR1 FAU YTHDF3 EIF3E EBNA1BP2 RNF4 MCM5 RPS10 PDHA1 EIF4G2 EIF2S3 PGRMC1 DR1 APEX1 EIF5 ESRP2
NAA38 RPS23 PPP1CC BMP2K RBM26 CELF1 FAAP100 CDC73 PSMC6 ALYREF VARS1 LMNB1 ARHGEF1 EXOSC9 DNA2 STON2 MCM6 PDS5A ELAVL1 CSNK1A1 EIF2S2 KPNB1 COPB1 GAR1 HELQ
FLOT2 MDC1 XRN2 CHLSN STX4 PSMA6 RPL8 DHRS2 PPP1CA NPM1 RCC1 LMO7 CCNA2 CKAP5 SAFB TLN1 FBL MRPS2 NUP93 MYL12B FUBP1 ZNF787 GRPEL1 HDAC1 CAMK2D
TP53 POLR3D CPE CTSG H1-5 FARSB NTPCR RAC2 MYOF PPM1B ATXN2L CSDE1 HSD17B8 SMC4 ARID3B LIG3 AKAP8 UBXN1 CRKL RPL17 TAF15 RAD51B ADD1 ARHGEF12 TKT
RPL38 CSTF3 RPL18A RUVBL1 ERLIN1 SEC23B RNASEH1 PRMT1 SERPINB12 MSH6 RBMS1 PPID YWHAG ZCCHC8 RPL14 DNAJC7 TPX2 THRAP3 FANCI POLD1 PPIL1 ARHGEF2 TRAP1 XPC UHRF1
PCM1 RBM39 NUDC ENO1 PSMA1 INTS10 POLR3A PSMA3 STIP1 RAD51D SPIN3 DDX23 HBA2 SPIN1 RNF2 RBMX PATL1 RPS18 H2AZ2 CANX PNP NOLC1 HERC2 MAZ SRP14
CSTF1 ST13 STAT5B SRM TUT4 RFC5 LARS1 KRT31 PRPF6 DIAPH1 RMC1 PAFAH1B2 POLD3 NDUFS3 MACROH2A1 FLNB DYNC1H1 PFKL VDAC2 MNDA PCBP1 PURB TAGLN2 APLF HNRNPUL1
AGO1 CAPZA1 NDUFV2 HADHB ZYX SCAF4 MATR3 BANF1 SNAP23 VTA1 IPO7 RBM14 RAD51C EXOSC1 MICU2 PRDX3 ADAMTSL4 DAZAP1 SNRPE PPP1CB ZNF638 YBX3 WDR36 SART1 PAFAH1B3
KIFC1 IFI16 RAE1 SPATS2L MORF4L2 HMGB3 SNRPA MDM2 MPRIP MARS1 NOP58 WAPL CCNB1 RPS3A EPB41 DDX17 ACP1 BCAP31 USP15 PSMD12 CDC5L HSD17B10 PCNA RTEL1 RTCB
EPS15 ACTC1 DHX16 ARHGAP17 H3C2 AKR7A2 PKM RBM27 ZC3H15 RPL6 NOP56 VPS26A DDX46 S100A8 LIMA1 CNOT1 SIPA1 HNRNPA3 APTX KRT5 RNH1 PSMA4 HNRNPU GTF2H1 HK2
AP3B2 NOL7 H4C6 HLTF VPS28 RBM15 CCT5 RPL21 LCP1 SNRPF PPP2R1A ZFP91 PARP1 LGALS1 DECR2 IGF2BP3 INPPL1 TEX10 THYN1 H2BC13 PWP2 NDUFA5 SNRPD1 SSB AQR
DDX28 FERMT3 RPRD2 SCAMP3 SCAF11 DECR1 CLIC2 TRIP12 WDR3 AHNAK TP53BP1 NARS1 COA5 EEF1E1 KRT19 PHGDH UBE2T DGKE H2BC1 ZRANB2 TIA1 RMI1 SNRNP40 EIF2S1 HP1BP3
RUVBL2 HES1 PMVK PARP12 AP1B1 PARP2 MCM4 FUBP3 SAR1B FLOT1 RPS13 MEN1 MARK2 CIRBP TFPI TPI1 DLD CPSF6 EMD KIN SEPTIN9 SLC2A1 ZNF598 AZU1 SMARCC2
SLFN11 SEPTIN7 MTREX RBFOX2 H1-1 STXBP3 WDR77 EIF3B HNRNPA1 NDUFA9 PUM1 OGDH TRMT6 ATP6V1B2 POLR3H SELENBP1 EPB41L3 EIF3L DIS3L2 MDN1 SDHB RBBP8 CDK13 PSMA7 EGFR
SYNCRIP ITGAV RAMAC CUL5 RAC1 MOV10 ARID3A LARP1 PALB2 SSR1 GSTP1 XRCC1 CAD RPS9 H1-2 H1-3 HBG1 ATAD3A TCERG1 PSMD11 NONO SMAD3 CBL HNRNPF POLR1B
EXOSC8 CAND1 PFDN5 CDK2 VASP TUBB FDFT1 KIF5B MBNL1 HMGA1 NAPG RARS1 DDX39B FN1 EEF1A2 LRPPRC CLTA DDX1 SNRPD3 MDH2 ITGB1 SRBD1 SRSF9 ZC3HAV1 WDR18
GSTK1 NAA15 TXN RPL10L GLUD1 G3BP1 ORC6 RPS15 NXF1 ERLIN2 CDKN1A ZFR SUMO2 MYBBP1A H1-4 INTS3 KDM1A LLGL2 RPL27 THOC1 FANCD2 TMEM214 ARHGEF11 DDX42 FANCM
SMC3 ATR AKR1C1 CLIC5 ASPH POLG GCN1 PRDX1 BCAS2 FANCA PHB2 CDKN2AIP CNN2 HCFC1 MND1 DSC1 ACTBL2 CACYBP HNRNPH1 TSLIG3B PLEC SF1 RPA4 KRT16 CSNK2A2
PEG10 TRMT112 EEF1D AP2B1 PTRH2 ARRB2 SMCR8 ISY1 HK1 ACTN4 CRCP ADD3 MNAT1 IPO4 HSP90AA1 PRP4K MYO18A GNB1L GRB2 RAB11B FANCF SNRPB2 POLD2 GMPS SRSF1
LEO1 THAP11 RPL11 EIF3A RPL35 ACLY SNRPB ATF2 MRPL13 COPA KPNA2 PCMT1 RPL15 HSPB1 ASCC2 MCM2 PCF11 ESYT1 MRTO4 KRT6A UBL5 LDHB RPS4Y1 MRPS12 TCOF1
LSM3 FBXO6 EEF1B2 DNAJB1 PGK1 XRCC6 RAB8A NAPA UBAP2L CDK1 PARP14 RAB11FIP5 BOLA2 PTGES3 RPL34 PSMB6 THOC7 EMG1 PELP1 KRT77 VCAM1 RPA3 HAX1 PPA1 SPTAN1
PABPC1 SAFB2 DYRK2 POLB HMGB2 LYZ MRE11 NDUFS1 RPL18 HNRNPC DLST
